# Nucleus ambiguus, dorsal division

Organism: Mus musculus (genes given as human orthologs)
Source: Harmonizome dataset Allen Brain Atlas Adult Mouse Brain Tissue Gene Expression Profiles
Set type: tissue
Association: gene-tissue associations by differential expression of gene across tissues
Measurement: gene expression by in situ hybridization

High expression (971):
IHH, CCDC102A, DCAF15, CMTM2, TACR2, P2RX3, GJA3, URB2, NSUN5, RGSL1, HAPLN1, MRPL20, CAVIN1, SLC15A5, GNE, METTL24, SYNCRIP, RBMS1, ASTE1, AEN, ASB6, KRT28, FOXD2, SELENOO, NCCRP1,
ZFP1, MOB3C, SLC11A2, TYW2, HAL, HMGXB3, ENGASE, KMT5C, ZNF444, NOD1, CXCL10, MAP3K11, FANCE, GHSR, HECTD1, CDKL4, PTGR1, NDUFB10, RAB32, LSM3, TCEANC2, VEPH1, IL18BP, ZNF519, ZNF274,
MPLKIP, COL14A1, TIRAP, SLC9D1, DUSP22, PIGX, COPS3, LSM4, C16orf54, TMEM267, EMC3, ATIC, ZBTB25, PBRM1, REN, FMO3, SIT1, CDKN2D, GALNT12, TRMT1L, LATS1, APOA4, ZNF559-ZNF177, GLB1L, DDX28,
ASIC5, TK1, SKAP1, MEN1, NAALADL1, SCN9A, HEBP2, FUT1, RRP12, NME2, PGP, CPNE1, EIF5B, AR, HARS1, COQ10B, SLAIN1, STK32B, TRIM33, PAPSS1, PRELID3A, EIF4B, KCNH2, SCAND1, BBS7,
ZNF804B, RAB2B, MCC, GFUS, ADAM9, SNX8, BFSP1, KLHL24, DCN, BACC1, DCUN1D4, MSH2, MYO1G, PPM1K, FMR1, NR2C2AP, AANAT, HSD17B7, GPR18, GHRH, TENT2, ITGAX, QTRT2, TSEN54, COX10,
PRAM1, ZCCHC2, TAS2R1, TWNK, PRSS37, PEX14, TVP23A, STBD1, ARHGEF11, LIPE, TIGD4, RNF168, SLC39A4, ARL14EPL, GPR143, BTBD6, ALMS1, GSDMD, GPATCH11, EIF2S3, TRIM35, RHOJ, FKBP2, MAGEA10, SLC30A9,
TM2D1, RAD17, CNN1, RNF181, CD151, TMEM80, DUSP28, FARSA, ZDHHC9, SRPK3, WNT2B, ZNF48, MTF1, DRC3, SMAD6, COMMD9, ATP5MF, NFE2L2, KLRG2, PILRB, PTGES3, LRRC14, RNF224, FFAR4, BTNL9,
SGCA, MARF1, SYK, CDC34, ALS2CL, MFSD8, SLBP, AGFG2, CHPF, ACO2, FBXO5, NUBP1, PIP4P2, MAP1LC3A, COQ3, TXLNG, MMP13, ZNHIT1, NRF1, DNMT3A, FGFR4, XKR9, B9D1, TRIM72, FAM90A1,
RBM11, IDO1, LYSMD1, KLHL27, RPAP1, ADORA3, PRXL2B, RGS10, CCL1, ARFGEF1, MYC, AUNIP, WDFY4, MRPL10, AGAP1, VWA2, TUSC2, TSACC, MMRN2, SETBP1, SURF2, MIEN1, VAC14, ATP4B, NOXRED1,
NOP9, FARSB, DYNLT2B, TYMS, GTF2B, ARMH3, LRSAM1, PEX16, EDN3, MARVELD2, PIK3CG, SLC4A8, FAM169A, SELENOI, ATP1B4, ARB2A, UFSP2, KCNQ2, WDFY3, POC5, TAOK3, RTKN2, MRPL43, NIT1, MSANTD3,
COPS9, MRPS21, ITGB1BP2, EHMT2, SMO, TOPBP1, MRE11, SVIP, KHK, FPGS, TMEM231, NIPAL1, CD48, ZNRF2, RNF208, ANGPTL2, KATNIP, FEZ2, MFSD6, TXNDC9, NIM1K, LAMB3, PMS1, ACBD3, FLT4,
MYLK4, SYNRG, UTS2B, EDA2R, ADAMTS14, SMIM20, GRB7, IL4R, CDCP2, COPS5, CLTA, PARP16, SSR2, CLEC11A, ITPRIPL1, FGF21, TAS2R60, SHROOM2, ALG2, ZNF800, MVK, CHMP3, DNAI7, TRPM5, KCNJ1,
SPATA9, YWHAB, MBNL3, DOK4, SAXO4, SHLD1, SLC24A1, C11orf97, HOXC11, WDR5B, MTRES1, E2F6, BICDL1, ANKS1A, PCYOX1L, ADAMTS3, SNRPB2, TRAF3IP3, RADX, CPXCR1, UBE2N, CAPRIN1, RDH16, STIP1, ANO4,
REEP4, OLA1, MRPL58, MRPL51, MIMS1, CYP2R1, ANXA4, PRELID3B, STAT2, DIPK1A, MPC1, THOC7, STC2, BAG2, TSPO, IL21R, TP53BP2, PIGZ, CUL4A, ZNF322, ADGRG3, CHMP1A, AHNAK2, AKR1C3, CLTB,
FABP6, TEX46, AGAP3, RPS18, BPIFB6, C3orf38, SLC38A12, PAIP2B, BCKDK, MRPL12, OLFML2B, RUNDC1, TAPT1, SCFD1, KIFC1, SDR16C5, GNAZ, MSX2, RBP2, PRMT3, NUAK2, SYT15, ATP6V1G1, RFK, GOLT1B,
GZMH, GSC, SLC2A8, ITGB4, IL17A, P2RY14, GLS, KARS1, TMTC1, MAFG, GPR61, SAMD3, ZNF446, DNAAF11, RHBDD1, IGSF6, SMG9, MRPS12, OR13G1, CXCL16, UGP2, SIAH3, PKD1L3, KCNK18, OSTF1,
STX6, TYW5, PLA2G2D, WWC2, FSIP2, ABCD4, CDK2AP1, CXCR6, BUD13, KMT5A, ADGRG7, NINJ1, OAS1, LRRIQ3, TIMM17A, UTF1, ATP4A, RDH14, ZIK1, KHDC4, PNPO, MRPS6, ZBTB1, LDAH, ZZZ3,
AQP9, TECR, XPA, SIAE, GFI1, SERF2, DHRS7, UBE2R2, PFDN2, ALKBH4, POU2F1, ILRUN, PIGK, TNF, CABP2, LMO2, FRMD5, GIP, GSDME, DRC2, ACRBP, ASGR1, ELOVL2, IL7, ITPR2,
TAGLN2, BABAM2, PALB2, LENG1, TRMT10A, NXNL2, TEX264, LIMS1, TNFRSF1A, SARS2, CNNM2, PFN2, C1QTNF5, PPARGC1B, SLC9A8, CRB2, CCDC32, ARHGAP22, SCPEP1, GNAT3, DOCK8, LOC100130301, ABCD1, ZNF24, POU2AF2,
CEP170B, SLC22A15, PAFAH1B1, NT5C1B, MVB12A, FLNC, CCDC8, GLT1D1, C2CD4A, TRAF2, GADD45B, MMD2, MMP19, HLA-A, DOK7, SPMIP9, METTL14, ELMOD2, MRPS22, VDAC3, SH2B2, INIP, CCDC68, VPS4A, PTER,
BCAP31, CCDC83, PJVK, PRDM4, KANK1, DMAP1, VPS37B, GCGR, PCBP3, SMAD1, LETMD1, CYP24A1, CD300LF, CISD2, HS3ST1, GRHL2, MYB, BBC3, FASTK, MRPS35, PARD6A, TAF1B, MFAP1, G0S2, B3GNT8,
CETN2, EIF6, EPS8L1, TMEM147, C1QL4, KGD4, CLHC1, CCDC186, PRKAB1, GARIN2, BCL7B, BEX3, UBR1, UBE2V1, CAMSAP3, ARL6IP6, ZNF384, LSM1, TAT, ANKFN1, ZNF618, ATP23, STC1, CSRNP1, ITFG1,
PNKD, ASPG, GMPR, LRBA, CNTNAP1, LYNX1, PAK2, PAM16, DDIAS, TLR5, PPP2R2B, ATXN10, SLC30A4, PARP3, EFEMP2, RTL8C, EPC2, CHMP1B, NR1D1, BCL6B, TMUB1, GPHN, TBX20, HS6ST1, CTDNEP1,
DUSP7, TMPRSS5, SOX9, LRCH4, DBH, CYP2U1, BFAR, FAM199X, GNG11, PIGQ, ZNF292, NUP160, PTGDR2, GPR157, ZNF420, GPR150, AGPS, ANKRD12, NKRF, AXIN1, CRYGB, HPD, LRRC71, XIRP2, TMEM120B,
CHP1, FUT2, BABAM1, TATDN1, GPT, EPPK1, HORMAD1, BID, TAS1R1, ANKRD13D, HTR3A, TERB2, CCL11, FDXR, RABAC1, ACR, ZFAND1, LRRC69, LRP3, ABT1, WTAP, INSRR, SLC17A2, TRARG1, KMT2B,
MINAR1, HERC6, PRRX2, NAIF1, STPG3, HIKESHI, GBGT1, EBNA1BP2, PPM1J, LDLR, AP3S1, PKP1, STOX1, MED4, SERPINB2, MYDGF, PCYOX1, IPO8, BBLN, GSTM3, ZMPSTE24, CYP7A1, PDHB, NMB, MYO1A,
RAB22A, ATAD2B, ADAMTS2, OPN4, HOMER3, ATMIN, CISD1, FZD8, SMU1, SPATA16, RPRD2, HEXIM1, TREX2, RPL17, ZNF511, EIF3A, RGS19, CAPN1, SERPINA3, LPIN1, PIKFYVE, WNT4, DUS1L, FGF19, FSTL1,
SHISAL2B, GPX2, OAZ2, LGALS3, MRPL45, LYZL6, POPDC3, SUDS3, OSTC, SGCB, NAA10, CUEDC2, FASTKD1, MFSD1, TAL2, COL6A6, DNAJC25, CAMSAP1, MPND, LRRC3C, EP300, RNF216, LSP1, SSTR5, CTR9,
TDP2, STAT3, CLINT1, POM121L2, MARCHF2, SRP14, OR51S1, DDIT4, IFT22, E2F2, PHRF1, APH1A, ATG7, ISY1-RAB43, CLUH, FKBP3, BCL3, ABTB1, G6PD, YJU2B, RPS10, MOAP1, BNIP3, TCF7L1, SGPL1,
SYT3, ING4, VTA1, SPTY2D1, SH3BGRL, DCTD, TM9SF2, GPR179, ADGRE1, CYCS, GLRA4, MRM3, PIGB, GJD3, TXNDC15, YIF1B, MRAP2, NCOA7, ETFRF1, F7, TCP11L1, SF3A1, ACTRT3, CBLIF, ANKRD35,
CRAMP1, SCARB1, RAN, EXOG, PAXBP1, JUNB, ZBTB7A, MALL, CCDC34, VAMP5, HLX, CSNK2B, DHDDS, RADIL, ANXA2, RIT2, RTN3, AOC3, SDF2, TXNRD3, CFDP1, DLX5, GMNN, KIF5A, TMED1,
EFL1, QRICH2, CBR1, CENPT, ABCA7, C4orf51, NDUFB4, HYCC2, TGIF2, RABEPK, LMAN2, CCL21, ITSN2, CBFB, RIOK3, GLUD1, UBLCP1, PPP4R1, PLAAT3, STK31, MVB12B, SART3, PFDN1, METTL21C, PGAP4,
CAMKMT, CPLX1, CDX2, POC1B, CAST, GUCD1, TRIP4, SP7, LRRN4, XBP1, AASS, UBD, FLVCR2, TUBB4A, PRSS41, RARA, MYH13, UAP1, PFKFB3, SMIM19, INTS1, SOX21, ADAMTSL5, PI4K2B, BCAM,
KAZALD1, JUND, PALS1, TCHP, MS4A6A, ATP9B, NUAK1, GP9, IMMP2L, TRIM16, SOX15, TTBK2, WDR76, GLB1L3, ETHE1, UCKL1, NHP2, RARS1, RIN2, SEPTIN14, HMCES, EIF3D, SLC2A3, GNAT1, LLPH,
FBXL2, LDHD, PDE6C, AARS1, BAX, TFEC, NOL7, FBXW8, EXD1, NSD1, TGIF2LX, KDM2B, KIAA2013, CHCT1, GPR63, TRIM6-TRIM34, FAM120B, RNMT, GEM, PLA2G4D, DNAJC15, GPHA2, GPR180, METTL15, PPIH,
NAPRT, TBC1D19, SOX5, GFI1B, PTPRR, POLR2B, BBS2, LCN12, PXN, RAB7B, ARHGAP24, DHX34, EXOSC1, CWC15, RIC3, FCAMR, PSMB1, SLC35B2, VDAC1, PHF1, ZUP1, ARL8B, TMEM117, UTP6, SI,
SYT4, CTCF, PSMC6, SYTL5, MAB21L3, TFAP2A, OR2C1, ITPR3, NHERF2, ATF4, MRS2, CLN8, ISG15, TNFRSF12A, CD34, TRAPPC2L, MYRIP, SIRT5, RPP30, CSNK1G2, PHLDA2, EXOC3L1, ARL8A, FBXW2, MYO1F,
ANKRD29, ZNF711, PNPLA6, WNT1, SKA1, CRPPA, CD79B, OCIAD1, ZNF212, ZNF202, GSTZ1, INSR, CHRM2, PSMD11, BHMT2, MSH5, MGST2, MIA2, CIBAR1, JAKMIP2, CFAP221, HTR2A, LRRC30, IL27, AP3S2,
FOXL1, MON1B, CMAS, S100A5, TGM6, TBC1D2B, ADAMDEC1, HOXB9, PSMC1, CYB5R1, LSS, GMFB, COX5A, CABLES2, CXCL3, OR13A1, KCTD9, TRIM29, ARAP3, CIAO1, TSSK3

Low expression (619):
HACL2, OR9A2, SPMAP1, NR2F1, IFIT1B, KRTAP13-2, PDE5A, A3GALT2, TMEM237, LSR, C1QC, OXGR1, EPOR, COMMD3-BMI1, PKNOX2, SMARCC2, PPFIBP1, SLCO2A1, PCK1, AKR1C4, CHRAC1, NEURL3, XYLT2, HIF3A, CCDC117,
WLS, ZBTB11, RTL6, COQ8A, EEF1G, SACK1C, KHSRP, CXCL14, SNAI1, KCNK15, GRK3, KRT24, MRGPRX4, LRWD1, CPXM2, MAMDC2, YTHDF3, IFT38, PHF13, RHOBTB2, SNX15, CNPY4, ANAPC16, KDM4B, FOXF2,
DDX31, FAP, TEX44, TAB2, CFB, IFITM5, SLC39A1, APPL2, GALNT15, CXorf66, CASP7, IYD, LACC1, ADNP2, TMEM212, RSBN1, CUL2, SPATA2, TJP2, NUP153, CSF2RA, GOLGA2, PSMG3, NLRP2, CAND2,
LAG3, MICOS10, CCL25, RNASE12, FXR2, SPHK2, SLC5A9, SAR1A, CYP11A1, CNTROB, ADAMTS10, FCSK, C1QA, BMP2, NAA35, SBDS, VPS37D, MAF1, EVC, IDE, SNRNP35, CTDSPL, HEPHL1, DOT1L, CCNY,
TEX38, DGKZ, GPX8, TSKU, FCGR1A, PCDHGC3, STON2, TBC1D20, PARP8, PARD6B, TTC13, ANKK1, DNMBP, AGBL5, XRRA1, ALG3, SLC1A3, RICTOR, CPSF7, PIGN, SS18, DHX16, RFLNB, SLC25A18, TMEM168,
NT5C2, PLK5, CCNG1, CLDN5, RGMA, MFRP, IER3IP1, GKN2, UAP1L1, COCH, SAXO5, DPY19L3, KRI1, GTPBP10, NCOA3, GPR21, SYNE2, SERGEF, SPG21, FLVCR1, MPP2, SOX2, LAMB1, TRAM1, BBS9,
C7orf25, LRRC8A, PDX1, WDR17, ZDHHC23, LYG1, BHLHE40, SDCCAG8, FAM234B, CSTF3, C5orf46, PLTP, PISD, PRSS33, HSPA2, ILK, DSTN, SLC6A20, GRIN2B, ZNF565, RGR, ZSCAN29, ZC3H10, ABI1, PRSS57,
BEX4, SLC6A19, TRAF4, LAMA5, SETX, TAFA2, NOL4L, SEMA4C, NSMCE4A, DNTTIP2, UGT2A2, ASH1L, USP2, MAN1A2, ZNF865, COL8A1, BACE1, GPR132, VOPP1, SUMO2, GABRA1, PIP5K1A, ZEB2, PRDM9, SEC63,
ITPA, PNPLA1, WIPI2, YPEL2, ADAM29, CLMN, P2RY12, VPS13B, ZNF334, ZNF280B, CST11, STUM, APH1B, WHR1, TGFB1, SETDB1, ABRAXAS1, DDX6, RB1, HOXA7, PSD2, SULF1, RMI1, SLC9A5, GPAT2,
ZNF648, PTPRN2, OR10W1, MTMR4, ADAMTS9, RPGR, SRSF10, ITM2B, ARHGAP42, SCGB3A2, TUBGCP5, DDX3X, HENMT1, HSH2D, SLC6A1, ELAPOR1, CYP46A1, PIGL, EXT2, OXCT1, SLC15A3, TCF7L2, MBD6, PTPN2, FNDC8,
METTL8, MMP8, RDH5, BTBD7, PTPDC1, SAXO1, GPR12, FSHR, MND1, LRCH2, SRSF6, CYP4F12, MDM4, SNX24, H2BC18, ZNF664, AP3D1, SLC26A2, KLK5, C6orf120, PNISR, CYYR1, TOX4, IL17RE, AQP3,
SLC1A2, AMMECR1L, OASL, PLOD2, GNPAT, SH3KBP1, GPR15, AGMO, KRT40, RARS2, PTPN9, HOATZ, PPRC1, KIAA0825, PIP4K2C, CERS2, EMC2, ACOX1, SUN1, SUCO, DCTPP1, SLC12A7, PTGIS, TMEM17, GDF10,
ITGB8, PHPT1, OVCA2, CCDC154, RASAL3, TMEM109, RNF141, KCTD14, ADGRD1, XRCC1, BCL9, ARFGAP3, CYLD, GALC, NUCKS1, CLPX, PSME1, YJU2, MPPED2, CHST3, MFSD2A, NHLH2, ADCY6, C7, C12orf57,
SELL, SLC25A19, MYOD1, CUL1, GPR146, PPP1R16A, PUM2, PTHLH, SMOX, LOC102723903, CCNYL1, TAX1BP3, RING1, ARIH2, CCDC28A, SYNPO2L, TNRC6B, ZNF513, MISO1, CHRND, KMT5B, CHAF1A, SH2D7, ARID4A, EGFR,
FCER1G, AIRIM, HNRNPM, KATNAL1, ROBO4, PRRG3, PLEKHG6, DNAL4, F3, RLN1, WDR26, RARG, PPP1R15B, SLCO6A1, MMP12, PAPOLG, EGLN1, SYBU, RAI14, WNT16, CCNT1, FOXD4, OTUD4, EPHX4, RAB10,
RASSF1, SENP2, TFAP2D, LMBRD1, LIMS2, DNAAF3, GARIN1B, SMAGP, CPNE5, CHD3, FXYD1, CTDSP2, MAGEE2, KLRG1, C11orf96, GRN, ARHGAP19, CNOT9, WDR43, NDEL1, DNAJC4, COL22A1, DMRTB1, NR2C2, ABRA,
EYA2, TGS1, UBXN10, SUSD1, ETV4, ESAM, GARNL3, ERO1A, POP1, APOLD1, RMDN2, ZFP36L1, DCLRE1A, PES1, LRFN5, ZNF786, ERG, CDC6, NPR2, PTPN4, STXBP3, KAT2A, TNS3, SDC2, EFCAB5,
TEDC2, SMC3, EXOSC10, MACROH2A1, NPNT, TBCE, RER1, PBX2, TMEM82, NECTIN2, MADD, CCER1, VCF1, ZBTB22, HEXB, CHRNA9, KATNB1, EIF3L, JADE2, TMEM222, SHANK2, CDC23, CXCR1, SECISBP2L, TRIL,
IL10RB, HADH, NSF, CTNNB1, GAS2L3, CTC1, KCTD21, LURAP1, RGL3, MAGT1, CBX7, POMGNT1, QSOX2, DARS2, DNM1, DYDC1, MLF2, RAPGEFL1, PPP1R11, P3H3, ABHD15, SLC25A42, SHOX2, MMP17, FAM229B,
STAT6, VTN, DYDC2, SPIC, GTF2E1, OXNAD1, LY6G6C, ZHX2, TSPYL1, DXO, KLF15, PGLYRP1, CIITA, VWA3B, KITLG, CLP1, FBXL7, ZNF551, CHCHD5, CASTOR2, TAFA3, CLBA1, DGKA, H2AJ, CCNJ,
MAVS, KRT79, MORC4, WFIKKN2, FLI1, ANO1, MOXD1, SASH3, SLC4A5, OSBPL3, RGCC, ZPLD1, UCHL5, PRRC1, PRND, NRARP, SLC23A1, BARX2, MIER3, UTP15, UGT2B17, STX5, SPSB3, PTPN6, MYD88,
WDR82, OAF, BARHL2, DNTT, VRK1, PTPRA, TMEM106B, LRP1, ANKRD34A, DDX18, TFAM, GRM6, CDK17, KBTBD7, HNRNPU, TFCP2L1, OR4D6, FADS2, RSPH14, CAPN6, USP42, HNRNPF, EIF4E3, LARGE1, IFT56,
TBL3, ARFGAP2, CLDN8, VCAM1, CHST14, RNF6, CALB1, TTC8, RPL11, MAST3, GRIP1, PIWIL1, HNRNPK, ZNF205, COLGALT1, AS3MT, CILK1, LOXL2, PIK3C2G, SENP3, TRPS1, CYP2C9, VGLL2, CATSPER1, ARMC10,
TRAPPC14, TRPC7, DSG1, EPS8L2, C9orf152, CCAR2, NLGN3, LAMC1, TROAP, NOAZFP, RIPOR1, THAP11, ZNF91, MPV17L2, ITCH, SLC2A13, ELK4, C6orf62, RAB28, DLX4, SUCLG2, SNTG1, FGD4, KLHL18, ARK2N,
TMEM127, HDAC4, ASRGL1, PSMD3, TSNAX, TRIP11, SAYSD1, ARL3, ZKSCAN2, RBM18, LTC4S, UNC79, COL1A1, MYSM1, ZNF717, ZAP70, ZNF397, PROX1, NYAP2
